Gene list: Ras-assoc
Species: Homo sapiens
Database: Enrichr library Pfam InterPro Domains
Set type: genes whose proteins contain a domain or belong to a family
Resource: ftp://ftp.ebi.ac.uk/pub/databases/interpro/

Genes (33):
GRB14, RASSF5, PLCE1, RASSF3, RGL3, RASSF1, RGL2, RAPGEF2, ARAP3, MYO10, ARAP1, RASSF2, GRB7, RASSF6, ARAP2, RASSF4, RASSF8, RIN2, RGL1, RAPH1, RIN1, RAPGEF4, RALGDS, RASIP1, IPR000159,
GRB10, ARHGAP20, APBB1IP, RASSF7, SNX27, RADIL, AFDN, RAPGEF6
